THAP12 (Homo sapiens): relations recorded in curated interaction databases

THAP12 interacts with ABT1 (BioGRID) [PMID 33961781]; APOBEC3C (BioGRID) [PMID 33961781]; APOBEC3D (BioGRID) [PMID 33961781]; ASB10 (IntAct/BioGRID) [PMID 28514442, 33961781]; CACNG5 (IntAct/BioGRID) [PMID 28514442, 33961781]; CCN5 (BioGRID) [PMID 26186194]; CDR2L (BioGRID) [PMID 33961781]; CUL3 (BioGRID) [PMID 35563538]; DISC1 (IntAct) [PMID 31413325]; DNAJC3 (BioGRID/HPRD) [PMID 9447982, 12269832]; EIF2AK2 (BioGRID/HPRD) [PMID 8576172, 20484669]; EIF2S1 (HPRD) [PMID 11555640]; ESR1 (IntAct/BioGRID) [PMID 31527615]; ESR2 (BioGRID) [PMID 29509190]; FADD (IntAct/BioGRID) [PMID 26186194, 28514442, 33961781]; FGF13 (BioGRID) [PMID 33961781]; GLI4 (BioGRID) [PMID 33961781]; GPR156 (IntAct/BioGRID) [PMID 28514442, 33961781]; H1-4 (BioGRID) [PMID 33961781]; H2AB2 (BioGRID) [PMID 33961781]; H2AB3 (BioGRID) [PMID 33961781]; H2AC11 (BioGRID) [PMID 33961781]; H2AC13 (BioGRID) [PMID 33961781]; H2AC15 (BioGRID) [PMID 33961781]; H2AC16 (BioGRID) [PMID 33961781].
THAP12 interacts with H2AC17 (BioGRID) [PMID 33961781]; H2AC20 (BioGRID) [PMID 33961781]; H2AC4 (BioGRID) [PMID 33961781]; H2AC8 (BioGRID) [PMID 33961781]; H2BC18 (IntAct/BioGRID) [PMID 30021884]; HAP1 (BioGRID) [PMID 33961781]; HNRNPA1 (IntAct/BioGRID) [PMID 26186194, 28514442, 33961781]; IGHM (BioGRID) [PMID 33961781]; IGHMBP2 (IntAct/BioGRID) [PMID 28514442, 33961781]; KIAA1958 (IntAct/BioGRID) [PMID 32296183]; KIF23 (BioGRID) [PMID 31586073]; KRR1 (BioGRID) [PMID 33961781]; KRT32 (BioGRID) [PMID 33961781]; LDOC1 (BioGRID) [PMID 33961781]; LHX4 (IntAct/BioGRID) [PMID 26186194, 28514442, 33961781]; LIN28A (BioGRID) [PMID 33961781]; LRRC73 (BioGRID) [PMID 33961781]; MAPKAPK2 (BioGRID) [PMID 20484669]; MAPKAPK3 (BioGRID) [PMID 20484669]; MAX (BIND) [PMID 12808131]; MMGT1 (IntAct/BioGRID) [PMID 26496610]; MRPS15 (BioGRID) [PMID 33961781]; MRPS17 (BioGRID) [PMID 33961781]; MRPS2 (BioGRID) [PMID 33961781]; MRPS25 (BioGRID) [PMID 33961781].
THAP12 interacts with MRPS27 (BioGRID) [PMID 33961781]; MRPS34 (BioGRID) [PMID 33961781]; MYC (BIND) [PMID 12808131]; NEIL1 (BioGRID) [PMID 33961781]; NOTCH2 (BioGRID) [PMID 33961781]; NPM3 (BioGRID) [PMID 33961781]; OASL (BioGRID) [PMID 33961781]; PASK (BioGRID) [PMID 24778252]; PRKRA (BioGRID) [PMID 33961781]; PRNP (BioGRID) [PMID 36543142]; PRR3 (BioGRID) [PMID 33961781]; PURG (BioGRID) [PMID 33961781]; RIGI (BioGRID) [PMID 21910972]; RNF151 (BioGRID) [PMID 33961781]; RNF4 (BioGRID) [PMID 29180619]; RPL10 (BioGRID) [PMID 33961781]; RPL13 (BioGRID) [PMID 33961781]; RPL13A (BioGRID) [PMID 33961781]; RPL19 (BioGRID) [PMID 33961781]; RPL3 (BioGRID) [PMID 33961781]; RPL30 (BioGRID) [PMID 33961781]; RPL35 (BioGRID) [PMID 33961781]; RPL7A (BioGRID) [PMID 33961781]; RPL8 (BioGRID) [PMID 33961781]; RPS10 (BioGRID) [PMID 33961781].
THAP12 interacts with RPS14 (IntAct/BioGRID) [PMID 28514442, 33961781]; RPS16 (BioGRID) [PMID 33961781]; RPS19 (BioGRID) [PMID 33961781]; RPS2 (BioGRID) [PMID 26186194, 33961781]; RPS3 (BioGRID) [PMID 33961781]; RPSA (BioGRID) [PMID 33961781]; RPSA2 (BioGRID) [PMID 33961781]; SELENBP1 (IntAct) [PMID 32296183]; SIRT6 (BioGRID) [PMID 34244565]; SKIDA1 (BioGRID) [PMID 33961781]; SRSF1 (BioGRID) [PMID 33961781]; SRSF3 (BioGRID) [PMID 33961781]; SRSF4 (BioGRID) [PMID 33961781]; SRSF5 (BioGRID) [PMID 33961781]; SRSF6 (BioGRID) [PMID 33961781]; SRSF7 (BioGRID) [PMID 33961781]; STK3 (IntAct/BioGRID) [PMID 24255178]; STK4 (IntAct/BioGRID/HPRD) [PMID 12384512, 24255178]; SURF6 (BioGRID) [PMID 33961781]; TACC1 (IntAct/BioGRID) [PMID 25416956, 32296183]; TMED5 (BioGRID) [PMID 33961781]; TMEM171 (IntAct/BioGRID) [PMID 26186194, 28514442, 33961781]; TNFRSF19 (IntAct/BioGRID) [PMID 28514442]; TP53 (BioGRID) [PMID 12384512]; TRIM67 (BioGRID) [PMID 36215168].
THAP12 interacts with VCP (BioGRID) [PMID 29599191]; XAGE1A (IntAct/BioGRID) [PMID 28514442]; XAGE1B (IntAct/BioGRID) [PMID 28514442]; YBX2 (BioGRID) [PMID 33961781]; ZC3H3 (BioGRID) [PMID 33961781]; ZNF346 (BioGRID) [PMID 33961781]; ZNF467 (BioGRID) [PMID 33961781]; ZNF526 (IntAct/BioGRID) [PMID 32296183, 33961781]; ZNF574 (IntAct/BioGRID) [PMID 28514442, 33961781]; ZNF668 (BioGRID) [PMID 33961781].